gastric inhibitory peptide receptor activity
Sus scrofa, Gene Ontology annotations

Combining with gastric inhibitory peptide (GIP) and transmitting the signal across the membrane to activate an associated G-protein.

Identifier: GO:0016519
Synonyms: GIP receptor activity; glucose-dependent insulinotropic polypeptide receptor activity
Parent terms: is a G protein-coupled receptor activity
Aspect: molecular function
Evidence codes: IBA biological aspect of ancestor; IEA electronic annotation

Genes annotated directly (1):
- GIPR (gastric inhibitory polypeptide receptor): enables, IEA; IBA
